# primary autosomal recessive microcephaly 24

Organism: Homo sapiens
Source: Alliance of Genome Resources disease annotations
Evidence codes: IAGP association of genotype and phenotype

A primary autosomal recessive microcephaly that has material basis in homozygous mutation in the NUP37 gene on chromosome 12q23.

Associated genes (1):
- NUP37 (nucleoporin 37): implicated, IAGP

Identifier: DOID:0051035
Synonyms: MCPH24
Parent terms: is a autosomal recessive primary microcephaly
